# IZ in subgenual (subcallosal) cingulate cortex

Organism: Homo sapiens
Source: Harmonizome dataset Allen Brain Atlas Prenatal Human Brain Tissue Gene Expression Profiles
Set type: tissue
Association: gene-tissue associations by differential expression of gene across tissues
Measurement: gene expression by microarray

High expression (805):
PPP2R2B, POTEJ, ZNF22-AS1, BTN3A1, RPL36AL, ETHE1, RSU1, ANAPC15, NANOG, SPRR2A, ZRSR2, STK17A, IL5, ZDHHC3, SYCN, TCP11L2, NSMCE1, SNRPD2P1, SLC20A2, ST18, ZBED11, PIN4, AGK, KRTAP3-2, TIMCC,
RPL6, ST7-AS1, DEPTOR, EFNB1, TRAM1L1, ZNF662, CLMP, RPL23, ULK4, GOLPH3, LOC727799, CLECL1, FRK, PRKX, ZNF354C, LCLAT1, TMC2, UFC1, TPT1P9, CHMP3, TBX1, ZAR1, SSU72L6, CDR1, CLRN2,
SNHG29, PAIP2B, DCC, LOC100287430, UIMC1, KISS1R, RPS5, LOC157562, DISP3, SPATA1, COX6B1, TRIM36, DOCK2, LINC00029, OR9Q2, SIK2, P2RY12, LOC81691, ISLR2, RPL39, RPL11, SHB, IKZF2, UQCRHP2, PTRHD1,
LNX1, DNAJC5B, RPL21, SLC2A14, OR10G3, SLC39A1, MED30, LOC729088, HNRNPA1L2, RPS17, LOC100129484, HDAC6, LINC00526, ASB11, NACA2, BTN3A3, PGAP1, OR2AG1, PFDN5, SNRPF, P2RY13, LEMD1, RUNX3, ZNF763, ZNF233,
EIF3K, MAPK12, TIMCCP1, FOXQ1, FMNL2, FBL, TTLL7, CLDN17, TRAK2, POTEE, LILRB1, CATSPER2, FABP6, SPRR2C, CCDC171, RBM45, SLC22A7, DAZ1, RPL3P2, SNHG5, SFXN4, TRIR, HNRNPA1P35, TEX55, PLEKHA3,
ATG10, TRIM34, PRR13, CBLB, MAP3K4, TRMT9B, AKAIN1, SLC25A51, STAP1, ZNF439, TCEAL5, PDE1C, TMEM256, KDM2A, ITLN2, RPL29, DELEC1, NFYA, TM4SF1, IDNK, PRKG2, LOC100287852, C4orf33, PDGFC, DHRS9,
C19orf53, STX7, CD96, HMGN5, LRRC8E, BPHL, MTX3, DMRT2, POLR3C, ALKBH7, FSIP2, SAP18, FGFR1, CLDN20, BMS1, ACY3, IPCEF1, RPL14, TBX6, DAND5, PDX1, RIMOC1, NEUROD1, ADAT2, ATP5PO,
RPS24, TAF10, RPL18, ZNF684, LOC100288367, PLEKHA8, MFAP3, OR5M3, CYP7B1, CRLF3, PPP4R1L, ZNF14, AGAP9, BRWD3, FAM225B, SLC43A3, SLC39A8, YBEY, IL17C, ARHGAP11A, LYRM4, ZNF599, TCL1B, HNRNPA1, EIF1B,
NOX4, ADAMTS7, UXT, ZNF280C, CYP26A1, SH3RF3, DMTN, IFT54, SERGEF, BTF3P11, MYH1, EVI2A, ANP32A, RPL21P44, MFN2, ABI3BP, RPSAP52, ABCA11P, MT1F, DPPA5, RPS4X, GADL1, ZSWIM7, CNEP1R1, TRIM31,
TEX46, LOC401242, RPS13, PLVAP, RPL3, DUSP4, SRARP, HMGA1, SLC35F6, ANP32AP1, FAM149A, TPT1P4, LOC256374, TRIM43, IMPG2, KGD4, PDHA1, DOCK7, DHX57, CAB39L, ITM2A, MTERF4, C1QL3, CCSER1, OR7E91P,
ZNF44, DNHD1, SF3B6, COIL, TPTE2P6, TOP1P2, CS, AREL1, FAM223A, TIMM10, ITPR2, CEMIP, DAZL, PHYH, ZNF7, HNRNPH3, IFTAP, FBXW4, IGIP, MIF4GD, RNF181, GIMAP7, RPAIN, LINC00305, TOPORS,
PPTC7, HNRNPA1P12, SH2D1A, TNFSF15, RACK1, SIGLEC8, ZNF195, RPP38, ALDH1L2, SEMA3C, LINC03124, LOC645195, RPL13AP6, MSMB, BAAT, MAP4K4, COLEC10, CHD3, KCNE1, NATD1, THSD7A, EPHA5-AS1, NFKBIA, IQSEC3P3, MRPL21,
NFYC-AS1, RECQL5, ERP27, NDUFA11, GRK4, LOC391722, SYCP2L, CBX3, PTPN4, GLB1L3, LINC02880, RBMXL2, RPL38, OPHN1, HABP2, ADAM28, HNRNPA3P1, TIMM8A, BMS1P1, NPC1L1, CATSPERG, SMIM14, POLR3GL, VRK1, FAM221A,
KMT2E, SAYSD1, ALDH9A1, SEPTIN4, GALNT12, RPS8, MRPS10, TRIM38, ICOS, RICTOR, ZNF772, LILRA1, SLC25A5P1, UNC45B, ZDHHC18, TMA7, RBM25, RPL4, POGZ, GPR176, DCAF17, DCANP1, MTUS1, LOC100129917, GAS5,
COQ10A, TPRKB, C1QB, LINC01530, BBLN, SNRNP27, FBXW4P1, YTHDC2, ZSCAN26, CXCR5, SH3TC2, LOC100129492, HIGD2A, RASGEF1B, ARL15, PJVK, FKBP7, CTTNBP2, CCDC91, TTBK2, PRO2012, IL10, CASC15, HNRNPA1P33, FCGR1BP,
PRSS27, MTIF3, ZNF442, HHLA1, VPS26B, XTBD1, WDR48, LOC100131294, ANP32D, NDUFB10, SLC29A3, BFAR, MAK16, ATP7A, DNAJB11, NTMT2, ZNF836, EEF1G, LSM1, PTPRB, ROGDI, TBR1, AGPAT1, PSMA8, EIF5B,
DDT, P2RX1, C10orf53, ARRDC1, IFNGR2, BIN2, CFAP57, TOP1P1, AKR1C1, PARVG, TNFRSF10A, MRPS17, ZNF804A, BCL11B, ANKRD44, ZNF354B, TRPV4, RPL26, CEP85L, ERGIC3, TLR6, NT5DC1, MTMR8, SEC63, RPLP1,
LMAN2L, SLC25A16, GLRX, LOC342541, LRIG2, MAN1C1, MPEG1, CCDC163, LRRC37A16P, LOC154761, ERICH4, RWDD3, LOC554174, LYG2, PDCD2, DYNC1LI2, CCKBR, SSR4, PIGX, UQCRBP1, CUBN, STAU2, BTF3L4, LOC441454, CCDC125,
RPL18AP3, ZNF57, TPRG1, NFS1, KRT31, NPY2R, RPL29P2, DPY19L1, RPS28, PACSIN2, WDR43, TMEM192, CSTF3, FARS2, ZNHIT6, IGFBP1, ACTA1, GPR34, PSMB7, MRPS5, CCR2, SLC2A7, MRPL48, USE1, NBPF1,
DTD1, CLINT1, ZNF124, ROM1, SLC25A52, CFAP68, EPHB6, RPL13AP5, ZNF425, BLOC1S6, BLVRB, ANP32B, SPTY2D1, PUS3, CEP68, HLA-F-AS1, FBXL22, PRELID3B, DNAJC2, C6orf62, MDM4, FRG1, TYROBP, C18ORF21, SPAG7,
PCDHB2, AS3MT, ZNF382, PRKY, RAB13, SCRT1, NEMF, UBE2L6, WDR5B, CGB5, ZNF419, OXSR1, HPGDS, YTHDC1, SPG21, COMMD2, DCAF1, ESYT2, OR10W1, RBM3, HECW1, SOWAHB, NXPE1, ADAM2, PDE8A,
TXNL4B, FER1L6-AS2, MOG, RPL32, EML3, PSMB3, MATN1-AS1, HEMK1, TREM2, ADORA3, SPRR2D, UCHL3, PET100, HTR2B, NLRP12, LOC100507530, RGS21, LEUTX, EOLA1, SNORD81, FAM86C1P, PABPC1L, FAM204A, OIT3, FAM177B,
NACA4P, CCDC174, CASZ1, RAI2, ANKRD49, KCTD13, OR5M8, SERTAD2, TATDN1, RNASE2, LEP, CCER2, TRIM44, BLTP3B, HAUS6, CERCAM, NDUFS5, DERA, GSTO1, UGDH, RPL23AP53, ZFP91, RPL36, LINC01003, VPS4B,
SUCLG1, AFDN, PCSK6, LINC00301, BLID, CDK11A, BID, MILR1, POLR3D, ELOB, GPR183, UBA52, RNU12-2P, BEND5, ZNF286A, SCLT1, TMED4, TSR1, LOC100272217, TAF5L, RPL22, AKR1C3, PLRG1, TBX3, PRPF38A,
SYF2, TIFAB, RPS15A, PSMD14, FAM193B, ATP5MJ, RSPH14, OFD1, PTGS2, KYAT3, NDST3, CEP120, HP1BP3, LSM7, ARG1, CRYBA4, SHC3, FAM107A, PRH1, PMAIP1, BOLA2, UFD1, ZC2HC1B, ADAMTS16, MAP2K6,
NFIA, TSR2, RPS20, AP4M1, FLJ44635, NPS, BCAS1, SLC38A2, YBX1, LINC00654, CLLU1-AS1, YPEL2, KLF4, DCT, FAU, CYP2C8, SNRPD2, ZFAT, MNDA, HEBP1, UBTD2, TIPE2, AMER2, PRSS12, ATP5MF,
ZNF717, EIF3H, LOC100132356, NEUROG2, KBTBD2, C19orf38, ANP32CP, CFAP210, RABEPK, ZNF800, LOC645166, LAMTOR1, MBNL1, PACRGL, VPS13B, RIN2, PRMT1, OR2D2, WASHC3, RPS12, ANP32BP1, DCTN6, LTV1, WNT9A, ZBED4,
ZNF71, NSUN3, SLC25A6, RNF20, CCR5, TLR4, SIGLEC14, SACK1B, ACSS2, EDIL3, CYBB, RBPMS, ST13P4, TMEFF1, DMGDH, LINC01260, SUPT3H, CPSF7, HNRNPA1P60, IFI6, GDPGP1, BMX, LINC00667, MAX, EIF3I,
UGT3A1, TRAPPC2, FMO5, CFAP73, RPS14, BTAF1, MIEN1, HNRNPM, RIOX1, PAM16, TGS1, SH3RF3-AS1, GABRD, UQCRB, SULT1A3, LOC100132147, RCAN3, TMEM31, APOD, NENF, CIBAR1, FMC1, JTB, NDUFS5P7, MRPL54,
INSM1, MPHOSPH10, INTS6, NAB1, ZDHHC20, FUT9, CDH4, LYSMD1, SOHLH2, PALMD, DHX33, LDHB, TRDMT1, TMEM174, COX7A2L, MIMS2, DNAJB5, PTER, C1orf220, YPEL4, SYNJ2BP, NPM1, GPATCH4, ZNF491, SETD7,
FBXO48, RAD52, RAB12, SUSD1, LOC554206, CZIB, GUSBP2, TXNDC15, DHX35, ATP1B1, CXCR2, TOMM7, OR51F1, RPL17, FPR1, CRIPT, LOC344593, ELAVL4, VAMP5, AP1AR, TATDN3, MAP2K5, MYG1, ELK1, ELF2,
FYB1, BTF3, ABHD17C, RNASET2, RTP5, CAMKMT, GNL3, ZNF252P, USP15, PTPN11, UST, ALKAL1, ZNF300, EPC2, C1QA, RBP1, PCDHGB2, NSRP1, GSDME, ING4, CRYL1, TANC2, HECTD2, RP9, PDZD11,
SAMSN1, CARTPT, DGUOK, WNT5B, NDP

Low expression (768):
ESPNL, OR10P1, HSD11B2, HOXB9, OR6Q1, EPDR1, TNFRSF9, IL17RC, PKD2L1, OR5H1, SLC22A31, MFRP, FLJ13744, LOC100128164, HOXD1, ORM2, SCT, TAS2R40, KRTAP20-2, TIMM29, SLC5A11, GPX5, ARID1B, PIK3R5, LOC100286946,
EXOC3L2, FIMP1, FBLN7, ZNF446, AP1G2, CR2, AIRE, IRX6, AGRN, CNGB1, ACTL8, S1PR4, OR5F1, GPR156, KRTAP10-2, SPRR1A, DNAJB13, LGR5, KAAG1, HSD3B7, FLJ32154, CDC50B, MFSD2B, FAM186B, OR2Y1,
TSPAN11, FOXA3, HOXA4, ADAD1, SUPT20HL1, CCR10, THNSL2, PLA2G5, MAP1S, DDX54, OR10G9, DKFZp434L192, ELANE, TTC24, TRIM10, GABRP, CARINH, WWP1, KIRREL3-AS3, AMELY, PAPLN, S100A5, WASH7P, PGP, KCNA10,
IGSF23, EXOC3L1, KCND1, OTOP2, KMT2D, ILDR1, FBF1, TARM1, TFAP2E, OR52K2, C3orf49, SPRR3, NUTM2E, OR5K4, GDPD4, AZGP1, PAX3, CHRNG, C2CD4A, TCL1A, AGXT, KLC3, CYP7A1, PCDHA8, ESRRB,
KCNG4, KRTAP2-3, HTR6, ARHGAP27, MLNR, FUT6, FERD3L, LCN8, LINC00847, LTBP2, PELP1, TMEM214, PLEC, TMEM239, MGC16025, TPTEP1, FAM201B, C4BPA, NKX6-3, WNT11, PITPNM2, OR6C74, ESPN, RHBDD3, REP15,
AIFM2, OR4C16, THRSP, VPS9D1, RETNLB, BCAR4, MYEOV, GRXCR2, GLYATL1P4, ZNF205, LMF2, OR51A7, FAM163A, CCDC69, CNTN5, MLPH, ADGRG1, PLA2G2E, WNT6, HMX2, RFPL4B, CARD14, NR2F1, GPX2, CETN1,
KLHL21, ANKK1, LHFPL5, FGFR3, ABCB9, LOC100289290, CCT8L2, DNAH3, CYP11B2, FBXO24, NKIRAS1, KRTAP10-8, VAMP1, OR1F1, PGAP3, CCDC83, DUOXA1, KCNMB1, MOGAT3, LINC01191, IRGC, HSD17B1, MMP9, FATE1, GRIK5,
RNASE13, SIGLEC15, LHX3, SBK1, CEACAM16, OLIG3, DKFZP434A062, SLC9A8, LGALS12, PIGQ, TRIM64EP, TH, MAT1A, SCNN1D, OR10G4, OR8H2, UPK3B, SPAG6, KMT5C, DCD, TBC1D3P5, OR4D11, LINC00315, SLC5A10, GPR45,
OR51D1, HAP1, OSBPL7, PER3, CHST13, MX2, CXCL5, NMUR2, ATG2A, BMP15, CCDC61, SERPINA10, CENPO, ADGRE3, CAPN5, LINC00479, PLCH2, SIRPB2, DLK1, SPDYE2, ABCC2, CHRNA2, TGM5, LRRC15, TINAGL1,
LINC00689, SPI1, GRK1, RRAGC, IGFN1, CLDN7, OR10A2, APOA1, HCAR3, PLBD2, DNAH2, GLIS1, OPA3, KRTAP10-11, IL2RB, SV2C, KCNK6, CSHL1, PATL2, FFAR1, IL12RB1, CRB2, MAB21L3, PABPC5, MFSD6L,
PERM1, P2RY2, GALT, CLDN9, REM2, NBEAL2, ATR, NFATC4, KLK3, NTRK1, GPR142, EFR3B, TPSAB1, PFKFB1, OR13C4, GNLY, SLC29A2, WDR87, PTPRU, STK36, CLSTN3, IL15RA, TEKT4, FGF17, SSUH2,
LZTR1, ENTPD5, NXNL1, PPP3R1, GRIN3B, LTA, OR10G7, LINC02870, TMEM179, HTR1B, TAT, KRTAP5-9, EPS8L1, ZNF579, HEYL, KLK9, TMEM259, HSPB6, MIER3, TAS2R41, CAPN13, TESPA1, OR6Y1, FLJ25758, GPR6,
SHC1, DES, OR10G8, FMOD, SOD3, CASKIN1, TMPRSS6, INA, CPLANE2, GZMH, LMAN1L, ADRB1, FFAR4, LRATD1, ZNF784, RDH14, ACKR5, KRTAP6-1, ABAT, SIRPB1, USH2A, STEAP1B, FOXI3, REPS2, GJD3,
IL37, SPPL2B, FAM110C, DNAJC22, TEKT4P2, ATG9A, LINC00663, GOLGA2P11, QSOX2, CIMIP1, LINC02913, ACP7, LINC00334, SMCO3, CD3E, KRT25, OR2M3, EHD1, KRT71, IGSF1, PLXNB3, ZNF396, CXCL3, RETREG2, GALNTL6,
LCE6A, CAPN8, DNAJB7, HEY1, GFRAL, ABRA, CNTNAP1, SESN2, MIA, SDS, H4C3, TEX44, MAVS, NUDT13, FAM201A, CCN4, FGF4, TMEM63A, GREM1, PAX8, FAM178B, CDC25B, ACSL6, BMP10, OR4A47,
HOXC6, LRIT2, CLEC9A, VN1R64P, C1orf94, ADAMTSL4, HPX, OR51B5, AANAT, SH3RF2, LOC440895, TTLL13, POLM, FBXL14, WDR93, SSX3, LILRA3, CFAP77, PRSS42P, TMTC1, PLCD3, CYP2D7, PRKACA, SEMG1, ALPP,
CUL9, ASB13, LCE5A, PAFAH2, BCL2L13, FTH1P14, OR51T1, TNFSF9, ASB4, LCN1, TAS2R31, HNRNPUL2, ITPKC, LOC613038, ALDH3A1, PPM1H, KRTAP5-6, NKX2-6, KPRP, RTL3, F9, KCNK5, CDC42EP1, TTC23L, PRDM7,
ADGRG3, SSC5D, PGAM4, FHOD1, SELP, TBX10, SLX4, STK39, OR52E2, ZNF735, OR2A4, DEFA3, SUN5, OR3A3, RANBP6, KCNJ15, MYADM, C3P1, C2orf42, CDKN1A, OR4D2, SASH1, RASSF10, CSF1, OR6K2,
FAM131C, PPARGC1A, NR5A2, DCLK2, SPAM1, GFI1B, PTGER2, AQP6, SEMA4B, PTGIR, KY, LOC100288798, AMZ1, HOXD3, PAX2, SYNGR4, POMC, RLN3, RPS6KA4, FAM181A, UCN3, OR6C76, ZC3HAV1L, OR1A2, ACSM2B,
PCDHGC4, DBX1, ARID3C, MVK, OR4D6, TRIM9, CCDC187, OR10V1, SMIM22, SRMS, MYPOP, FLJ23867, KRTAP20-3, SH3BP1, SCP2D1-AS1, RTN4R, KIR2DL4, DTX2, PTPN22, OR5B21, IFNL2, PSCA, TSHB, TAS2R39, SH2D6,
OR51Q1, CLPSL1, HSPA1A, LOC100131943, ZNF703, PAGE1, CPEB1, UCN2, MROH6, TMIE, FZR1, PHLPP2, LIG1, SLC38A12, MARK2, LOC100131582, LOC284825, DKK4, KRT74, ABCB6, FAM53C, FURIN, PRF1, THBS3, CXCL1,
C1QTNF2, RREB1, HOXB2, FOXB2, TPSG1, HOXA3, PRICKLE3, LCAT, SYP, PDK3, ZNF556, USP11, HCFC1, SEBOX, PGBDF, NLRP1, DEFB135, BEST2, AGT, TTC7A, ANHX, SMR3A, KASH5, CNDP2, TGIF2LX,
IL11RA, PTGES2-DT, CTSA, LINC01559, CD164L2, MYBPC2, KRTAP10-1, PI3, IFNA4, TNFSF12, GALNT10, SLC6A8, LOC728673, OR6M1, TPO, ADAD2, ZC3H12D, FPR3, VN1R10P, SLC6A19, MEFV, ACTL7A, AOC4P, UGT2B10, ERVV-1,
KLK10, IQCF3, SWI5, CNKSR1, SDC1, MRPS34, WDTC1, TNFRSF13C, CLCN7, EPHA4, GOLGA6C, TMEM54, AMOT, ART5, MED26, FBXO43, SCGB3A2, GLYATL3, SCN4B, LYPD2, ICMT, WFDC12, CYP2B6, B3GNT9, IFNA1,
PRG2, NR2F2, RASIP1, SLC39A5, NANOS2, ZNF718, SLC25A45, GBA3, EFHC1, CIMIP2A, MGC45800, LINC00957, KIF22, SDE2, RBPMS2, ASB2, ZAR1L, ABCG8, LINC00260, PLD6, OR2D3, OR6T1, EVPL, LINC01061, KRT83,
AARS1, RNF207, HNF1A, KIAA1143, ORM1, ITM2B, LOC400099, FMR1NB, TMEM14EP, HEPACAM, EIF2AK2, RBMY1A3P, MYRF-AS1, SLC17A9, MYO1H, CICP22, TMIGD1, PCED1A, C4orf36, DDX11, DNAJC5G, RNF151, SLC30A10, TNFAIP1, GATA3,
PLAC4, FADS2, SCAP, MSL1, P3H4, PRSS58, NUDT17, PIWIL3, EEF1A1P24, PDILT, ATP2B4, NMS, PSPN, UBL4A, ZNF841, KRTAP21-2, JDP2, HES7, GEMIN7, CDK3, RAB17, CDADC1, NACC1, OR1N1, GNB3,
SLC19A1, PCK2, SNX20, TAFA4, NR2F1-AS1, OR5I1, SLAMF1, OVOL3, RTEL1, TMEM233, MMP7, FUT5, PRECSIT, SCX, LINC00602, EPHB3, TNRC6A, BRS3, SLC23A3, ACCSL, PARD6G-AS1, CSNK1D, TUBA4B, DCAF8L1, CCL19,
NPY4R, MAPK4, NMRAL1, DCST1, WFDC8, CD2, PCNX3, CSPG5, CHRNA10, NANOGNB, SLC10A4, MUC21, LBX2, GASK1A, PRLH, LCA5L, WBP2, LOC339059, MTNR1A, HTR3A, ENTPD2, COL18A1, ADAM29, ITGAM, HOXB3,
ZBTB7B, CYP1A1, DHCR7, SLC25A18, ZNF750, CIMAP1D, WNK4, NMUR1, PKM, FUT8-AS1, C1orf210, SAMD11, RAPGEF3, ITIH6, SERHL2, ZNF296, MOS, IRF2BP1, ACP5, PRSS56, LHX1, RAB3IL1, BHLHE23, MAGI1, ARHGEF15,
TCHP, DYSF, RHOG, PPP1R3D, EPHA2, RIPOR1, SDR42E1, KRTAP5-7, WFDC13, VPS52, BSND, WBP11P1, RXRA, LRRC38, TGIF2LY, CYGB, LAX1, SAA1
